BTO:0001439
Homo sapiens, Enrichr library Jensen TISSUES

Set type: genes or proteins expressed in a tissue or cell type
Resource: http://tissues.jensenlab.org/

Genes (38):
- ADAM2 (ADAM metallopeptidase domain 2)
- ADSL (adenylosuccinate lyase)
- ASPH (aspartate beta-hydroxylase)
- CALML6 (calmodulin like 6)
- CD63 (CD63 molecule)
- CHRNA4 (cholinergic receptor nicotinic alpha 4 subunit)
- CILK1 (ciliogenesis associated kinase 1)
- CLPS (colipase)
- CNDP2 (carnosine dipeptidase 2)
- ENPP3 (ectonucleotide pyrophosphatase/phosphodiesterase 3)
- ENTPD7 (ectonucleoside triphosphate diphosphohydrolase 7)
- F2 (coagulation factor II, thrombin)
- GP6 (glycoprotein VI platelet)
- IL4I1 (interleukin 4 induced 1)
- ITGA2B (integrin subunit alpha 2b)
- KCNA1 (potassium voltage-gated channel subfamily A member 1)
- KCNA2 (potassium voltage-gated channel subfamily A member 2)
- KCNA3 (potassium voltage-gated channel subfamily A member 3)
- KCNA6 (potassium voltage-gated channel subfamily A member 6)
- KCNA7 (potassium voltage-gated channel subfamily A member 7)
- KLK4 (kallikrein related peptidase 4)
- KNG1 (kininogen 1)
- LINC01587 (long independently transcribed non-coding RNA 1587)
- LMBRD1 (LMBR1 domain containing 1)
- LTA4H (leukotriene A4 hydrolase)
- NAV1 (neuron navigator 1)
- PLA2G10 (phospholipase A2 group X)
- PLA2G1B (phospholipase A2 group IB)
- PLA2G2D (phospholipase A2 group IID)
- POLD1 (DNA polymerase delta 1, catalytic subunit)
- SCN9A (sodium voltage-gated channel alpha subunit 9)
- SHCBP1L (SHC binding and spindle associated 1 like)
- SRPX2 (sushi repeat containing protein X-linked 2)
- VIT (vitrin)
- VWF (von Willebrand factor)
- WAS (WASP actin nucleation promoting factor)
- WDTC1 (WD and tetratricopeptide repeats 1)
- XK (X-linked Kx blood group antigen, Kell and VPS13A binding protein)
